Armfield syndrome
Homo sapiens, Alliance of Genome Resources disease annotations

A syndromic X-linked intellectual disability characterized by intellectual disability, short stature, seizures, and small hands and feet and in some cases cleft palate or cataracts/glaucoma that has material basis in variation in the chromosomal region Xq28.

Identifier: DOID:0050764
Synonyms: Armfield X-Linked Mental Retardation Syndrome; FAM50A-RELATED CONDITION; Mental Retardation, X-Linked, Armfield Type; MRXSA; X-linked intellectual disability, Armfield type; X-linked mental retardation syndrome, Armfield type
Parent terms: is a syndromic X-linked intellectual disability; is a syndrome
Evidence codes: IAGP association of genotype and phenotype

Associated genes (1):
- FAM50A (family with sequence similarity 50 member A): implicated, IAGP
